PARVG (Homo sapiens): relations recorded in curated interaction databases

PARVG interacts with AARSD1 (IntAct/BioGRID) [PMID 26186194, 28514442, 33961781]; ALX4 (IntAct/BioGRID) [PMID 32296183]; ANTKMT (IntAct/BioGRID) [PMID 32296183]; APP (BioGRID) [PMID 21832049]; ASGR2 (IntAct/BioGRID) [PMID 26186194, 28514442, 33961781]; CD59 (BioGRID) [PMID 33961781]; CDHR3 (IntAct/BioGRID) [PMID 32296183]; CDSN (BioGRID) [PMID 32296183]; CFAP53 (IntAct/BioGRID) [PMID 32296183]; CSF3 (IntAct/BioGRID) [PMID 32296183]; DDIT4L (IntAct/BioGRID) [PMID 32296183]; DMWD (IntAct) [PMID 32814053]; FOSL1 (IntAct/BioGRID) [PMID 21988832]; GADD45A (IntAct/BioGRID) [PMID 32296183]; GNB2 (BioGRID) [PMID 33961781]; GNG10 (BioGRID) [PMID 33961781]; HOMEZ (BioGRID) [PMID 32296183]; HSPA8 (BioGRID) [PMID 32687490]; ILK (IntAct/BioGRID/HPRD) [PMID 16517730, 25416956, 26186194, 28514442, 31515488, 32296183 and 1 more]; KCTD7 (IntAct/BioGRID) [PMID 32296183]; KLHL32 (IntAct/BioGRID) [PMID 25416956]; LHX3 (IntAct/BioGRID) [PMID 32296183]; LIMS1 (IntAct/BioGRID) [PMID 26186194, 28514442, 33961781]; LNX2 (IntAct/BioGRID) [PMID 27107012]; MEOX1 (IntAct/BioGRID) [PMID 32296183].
PARVG interacts with MEOX2 (IntAct/BioGRID) [PMID 25416956, 32296183]; MTX2 (BioGRID) [PMID 33961781]; NBPF22P (BioGRID) [PMID 21516116]; NBPF6 (BioGRID) [PMID 32296183]; NDEL1 (IntAct/BioGRID) [PMID 32296183]; PDLIM7 (IntAct/BioGRID) [PMID 32296183]; POLK (IntAct/BioGRID) [PMID 26186194, 28514442, 33961781]; POLR2G (IntAct/BioGRID) [PMID 32296183]; POTEI (BioGRID) [PMID 33961781]; POU6F2 (IntAct/BioGRID) [PMID 32296183]; PTGES3L-AARSD1 (IntAct/BioGRID) [PMID 26186194, 28514442, 33961781]; REL (IntAct/BioGRID) [PMID 25416956, 32296183]; RNF123 (BioGRID) [PMID 29676528]; RSU1 (IntAct/BioGRID) [PMID 26186194, 28514442, 33961781]; SERTAD2 (IntAct/BioGRID) [PMID 32296183]; SPRED1 (IntAct) [PMID 32814053]; STRN3 (IntAct/BioGRID) [PMID 24255178]; SULT4A1 (IntAct/BioGRID) [PMID 28514442, 33961781]; TLE5 (IntAct/BioGRID) [PMID 25416956, 27107012, 32296183]; TRIB2 (IntAct/BioGRID) [PMID 32296183]; TRIM54 (IntAct/BioGRID) [PMID 32296183]; TSGA10IP (IntAct/BioGRID) [PMID 32296183]; USHBP1 (IntAct/BioGRID) [PMID 25416956, 32296183]; ZNF426 (IntAct/BioGRID) [PMID 32296183]; ZNF677 (IntAct/BioGRID) [PMID 21988832].